Organism: Xenopus tropicalis
Source: Alliance of Genome Resources disease annotations
Evidence codes: IEA electronic annotation

Associated genes (1):
- ammecr1 (AMMECR nuclear protein 1): implicated via orthology, IEA based on AMMECR1 (Hsa)

Disease: midface hypoplasia, hearing impairment, elliptocytosis, and nephrocalcinosis
A syndrome characterized by midface hypoplasia, hearing impairment, elliptocytosis, and nephrocalcinosis that has material basis in hemizygous mutation in the AMMECR1 gene on chromosome Xq23.
Identifier: DOID:0111859
Synonyms: AMMECR1-RELATED CONDITION; MFHIEN
Parent terms: is a X-linked recessive disease; is a nephrocalcinosis; is a syndrome; is a hereditary elliptocytosis; is a Hearing Loss; is a Craniofacial Abnormalities
